Transcription factor: ZNF383 (zinc finger protein 383)
Species: Homo sapiens
Database: DoRothEA, low-confidence levels D and E
Confidence scale: A (highest, curated) to E (lowest, predicted from motifs or co-expression)

Confidence E, negative mode of regulation (223):
ZFP14 ZNF546 NAE1 ZNF766 PCMTD1 ANKRD49 ARMCX5 CREBRF ZNF567 CTDSPL2 ZNF529 CCDC174 ZNF3 CEP57 ZNF224 PAN3 S100PBP ZNF621 TRAPPC2 ACVR2A ZNF43 TRMT10B NPHP3 NUP54 EIF4ENIF1
ZNF148 ZNF84 CDK13 ZNF175 ZNF227 ZC3H7A DNAJC18 ZNF570 ZNF614 ORC2 MOSMO UBXN7 RBAK ZNF461 TENT2 ZNF595 KPNA5 DTWD1 NUP43 KDM3A ZNF17 HAUS3 BROX PEX1 POU6F1
KANSL3 CLK4 ZNF260 ZNF140 MECP2 ZNF836 ZNF33A COX11 SENP6 MARF1 CEBPZOS ZBED11 POLG2 MKRN2 ZNF665 IKZF5 GEMIN2 ATG12 POT1 GPALPP1 EPC1 ZNF426 RAD1 GCFC2 ZBTB44
ZNF550 ZNF419 ZNF530 HINFP TRIM23 ZNF596 SEC22A CUL5 GTPBP10 ZNF225 TRIM13 ABRAXAS1 KCTD3 CDKN2AIP ZNF432 ZNF14 JUN ZCCHC7 ZNF566 CDKN1B SMAD4 RUFY2 G2E3 ZNF182 GTF2IRD2B
WDR33 ZMYM6 TIAL1 RPP14 ZNF540 WDR20 TARS3 ZNF253 FMR1 ZNF606 DNAJB14 TDRD3 PRDM2 METTL14 THUMPD2 KLHL28 ZNF721 TTC21B NAA16 ZNF251 RNF146 RMP64 KLHDC1 BRD10 RSBN1
CEP120 U2SURP MRS2 THAP6 ZNF420 ELP2 NOL8 ZFP90 GGNBP2 N4BP2L2 ZNF571 KBTBD3 ZC3H8 FNTA RRAGB ZNF16 ZNF7 ZC3H6 EDRF1 FAM76B ZNF254 KLHDC2 ZNF333 DCUN1D2 SAAL1
COA5 STYX PHF12 ZNF510 BRD1 CEP68 ZNF136 TIAM2 HYCC2 PMPCB APPBP2 RIF1 ZNF484 FBXO3 ZBTB26 BRWD1 ELF2 RSBN1L ZNF791 ZNF585B ALG10B SFSWAP ZNF554 CIRSR CEP95
ZNF790 FAM204A NR2C1 ZNF507 LRIG2 ZNF773 SEPSECS RCOR3 DENND6A MED23 HELQ ARID4A ZNF350 CRBN R3HCC1L ZKSCAN8 ZNF527 ZSCAN12 ATG14 BCLAF3 ZNF776 TNKS ZNF197 ZNF585A KRIT1
ZNF623 ETAA1 ZNF292 KRABD5 XPA ZNF615 ZFP30 SETDB1 CILK1 TBP ZNF44 WDR48 ESCO1 INO80D ZNF568 ZNF226 VCPIP1 ANGEL2 GPATCH1 NAA30 ZNF829 YIPF4 MBTD1
